Set: PMC3691915 F8
Species: Homo sapiens
Database: Enrichr library PFOCR Pathways 2023
Study: PMC3691915
Set type: genes read from a pathway figure of a published paper
Resource: https://pfocr.wikipathways.org/

Genes (10):
- AKT2 (AKT serine/threonine kinase 2)
- CD36 (CD36 molecule (CD36 blood group))
- FOXO1 (forkhead box O1)
- HK2 (hexokinase 2)
- IRS1 (insulin receptor substrate 1)
- IRS2 (insulin receptor substrate 2)
- LPL (lipoprotein lipase)
- NDUFB6 (NADH:ubiquinone oxidoreductase subunit B6)
- NRF1 (nuclear respiratory factor 1)
- TG (thyroglobulin)
